Organism: Homo sapiens
Source: Alliance of Genome Resources disease annotations
Further genes annotated only to more specific terms: 743
Evidence codes: IAGP association of genotype and phenotype; IDA direct assay; IEA electronic annotation

Associated genes (133):
- ACSL4 (acyl-CoA synthetase long chain family member 4): implicated, IAGP PMID:11889465
- ACTA1 (actin alpha 1, skeletal muscle): implicated via orthology, IEA based on ACT1 (Sce)
- ACTA2 (actin alpha 2, smooth muscle): implicated via orthology, IEA based on ACT1 (Sce)
- ACTB (actin beta): implicated via orthology, IEA based on ACT1 (Sce)
- ACTBL2 (actin beta like 2): implicated via orthology, IEA based on ACT1 (Sce)
- ACTC1 (actin alpha cardiac muscle 1): implicated via orthology, IEA based on ACT1 (Sce)
- ACTG1 (actin gamma 1): implicated via orthology, IEA based on ACT1 (Sce)
- ACTG2 (actin gamma 2, smooth muscle): implicated via orthology, IEA based on ACT1 (Sce)
- ACTL7A (actin like 7A): implicated via orthology, IEA based on ACT1 (Sce)
- AGTR2 (angiotensin II receptor type 2): implicated, IDA PMID:12089445; IAGP PMID:12089445
- ANK2 (ankyrin 2): implicated via orthology, IEA based on Ank2 (Dme)
- ARHGEF6 (Rac/Cdc42 guanine nucleotide exchange factor 6): implicated, IAGP PMID:11017088
- ARID1B (AT-rich interaction domain 1B): implicated via orthology, IEA based on Arid1b (Mmu) | implicated, IAGP PMID:24674232; IAGP PMID:22405089
- ARMCX5-GPRASP2 (ARMCX5-GPRASP2 readthrough): implicated via orthology, IEA based on Gprasp2 (Mmu)
- ARX (aristaless related homeobox): implicated, IAGP PMID:11971879; IAGP PMID:15850492
- ATF7IP (activating transcription factor 7 interacting protein): implicated via orthology, IEA based on wde (Dme)
- ATF7IP2 (activating transcription factor 7 interacting protein 2): implicated via orthology, IEA based on wde (Dme)
- ATP6V0C (ATPase H+ transporting V0 subunit c): implicated via orthology, IEA based on VMA3 (Sce)
- ATRX (ATRX chromatin remodeler): implicated, IAGP PMID:12116232 | implicated via orthology, IEA based on xnp-1 (Cel)
- BOD1 (biorientation of chromosomes in cell division 1): implicated via orthology, IEA based on BOD1 (Dme)
- BOD1L1 (biorientation of chromosomes in cell division 1 like 1): implicated via orthology, IEA based on BOD1 (Dme)
- BOD1L2 (biorientation of chromosomes in cell division 1 like 2): implicated via orthology, IEA based on BOD1 (Dme)
- BORCS8-MEF2B (BORCS8-MEF2B readthrough): implicated via orthology, IEA based on mef-2 (Cel)
- CAPN1 (calpain 1): implicated via orthology, IEA based on CalpA (Dme)
- CAPN11 (calpain 11): implicated via orthology, IEA based on CalpA (Dme)
- CAPN12 (calpain 12): implicated via orthology, IEA based on CalpA (Dme)
- CAPN2 (calpain 2): implicated via orthology, IEA based on CalpA (Dme)
- CAPN3 (calpain 3): implicated via orthology, IEA based on CalpA (Dme)
- CAPN8 (calpain 8): implicated via orthology, IEA based on CalpA (Dme)
- CAPN9 (calpain 9): implicated via orthology, IEA based on CalpA (Dme)
- CAPZA2 (capping actin protein of muscle Z-line subunit alpha 2): implicated via orthology, IEA based on Capza2 (Mmu)
- CASR (calcium sensing receptor): implicated, IAGP PMID:21667241
- CC2D1A (coiled-coil and C2 domain containing 1A): implicated, IAGP PMID:22023432
- CC2D2A (coiled-coil and C2 domain containing 2A): implicated, IAGP PMID:22023432
- CDK13 (cyclin dependent kinase 13): implicated, IAGP PMID:29021403; IAGP PMID:29222009
- CDK4 (cyclin dependent kinase 4): implicated via orthology, IEA based on CAK1 (Sce)
- CDK6 (cyclin dependent kinase 6): implicated via orthology, IEA based on CAK1 (Sce)
- CDKL5 (cyclin dependent kinase like 5): implicated, IAGP PMID:25315662
- CHKB (choline kinase beta): implicated, IAGP PMID:21665002
- CPE (carboxypeptidase E): implicated, IAGP PMID:34383079; IAGP
- CUL4B (cullin 4B): implicated via orthology, IEA based on Cul4b (Mmu)
- DLG3 (discs large MAGUK scaffold protein 3): implicated, IAGP PMID:15185169
- DMD (dystrophin): implicated, IAGP PMID:23900271
- DRD4 (dopamine receptor D4): implicated, IAGP PMID:22366260
- DYRK1A (dual specificity tyrosine phosphorylation regulated kinase 1A): implicated via orthology, IEA based on mbk-1 (Cel) | implicated, IAGP PMID:25707398; IAGP PMID:25920557
- DYRK1B (dual specificity tyrosine phosphorylation regulated kinase 1B): implicated via orthology, IEA based on mbk-1 (Cel)
- EIF4A3 (eukaryotic translation initiation factor 4A3): implicated, IAGP PMID:23376982
- ELP2 (elongator acetyltransferase complex subunit 2): implicated via orthology, IEA based on Elp2 (Mmu)
- FGF13 (fibroblast growth factor 13): implicated via orthology, IEA based on Fgf13 (Mmu)
- GATAD2A (GATA zinc finger domain containing 2A): implicated via orthology, IEA based on simj (Dme)
- GATAD2B (GATA zinc finger domain containing 2B): implicated via orthology, IEA based on simj (Dme)
- GDI1 (GDP dissociation inhibitor 1): implicated, IAGP PMID:22002931
- GON4L (gon-4 like): implicated via orthology, IEA based on gon4la (Dre)
- GPI (glucose-6-phosphate isomerase): implicated, IAGP PMID:9856489
- GPM6A (glycoprotein M6A): implicated via orthology, IEA based on M6 (Dme)
- GPM6B (glycoprotein M6B): implicated via orthology, IEA based on M6 (Dme)
- GPRASP2 (G protein-coupled receptor associated sorting protein 2): implicated via orthology, IEA based on Gprasp2 (Mmu)
- HIVEP2 (HIVEP zinc finger 2): implicated via orthology, IEA based on Hivep2 (Mmu)
- HPN (hepsin): implicated, IAGP PMID:35642741
- IL1RAPL1 (interleukin 1 receptor accessory protein like 1): implicated, IAGP PMID:16470793
- IMPA1 (inositol monophosphatase 1): implicated, IAGP PMID:26416544
- INPP5E (inositol polyphosphate-5-phosphatase E): implicated, IAGP PMID:19668215; IAGP
- IRS1 (insulin receptor substrate 1): implicated via orthology, IEA based on chico (Dme)
- IRS2 (insulin receptor substrate 2): implicated via orthology, IEA based on chico (Dme)
- IRS4 (insulin receptor substrate 4): implicated via orthology, IEA based on chico (Dme)
- ITGA2B (integrin subunit alpha 2b): implicated via orthology, IEA based on if (Dme)
- ITGA4 (integrin subunit alpha 4): implicated via orthology, IEA based on if (Dme)
- ITGA5 (integrin subunit alpha 5): implicated via orthology, IEA based on if (Dme)
- ITGA8 (integrin subunit alpha 8): implicated via orthology, IEA based on if (Dme)
- ITGA9 (integrin subunit alpha 9): implicated via orthology, IEA based on if (Dme)
- ITGAV (integrin subunit alpha V): implicated via orthology, IEA based on if (Dme)
- ITSN1 (intersectin 1): implicated via orthology, IEA based on Dap160 (Dme)
- ITSN2 (intersectin 2): implicated via orthology, IEA based on Dap160 (Dme)
- KANSL1 (KAT8 regulatory NSL complex subunit 1): implicated via orthology, IEA based on nsl1 (Dme)
- KANSL1L (KAT8 regulatory NSL complex subunit 1 like): implicated via orthology, IEA based on nsl1 (Dme)
- KAT6B (lysine acetyltransferase 6B): implicated, IAGP PMID:22265017; IAGP
- KDM5A (lysine demethylase 5A): implicated via orthology, IEA based on Kdm5 (Dme)
- KDM5B (lysine demethylase 5B): implicated via orthology, IEA based on Kdm5 (Dme)
- KDM5C (lysine demethylase 5C): implicated via orthology, IEA based on Kdm5 (Dme)
- KDM5D (lysine demethylase 5D): implicated via orthology, IEA based on Kdm5 (Dme)
- KRAS (KRas proto-oncogene, GTPase): implicated, IAGP PMID:17056636
- MECP2 (methyl-CpG binding protein 2): implicated, IAGP PMID:11309367
- MED12 (mediator complex subunit 12): implicated, IAGP PMID:17334363; IAGP PMID:24039113
- MEF2A (myocyte enhancer factor 2A): implicated via orthology, IEA based on mef-2 (Cel)
- MEF2B (myocyte enhancer factor 2B): implicated via orthology, IEA based on mef-2 (Cel)
- MEF2C (myocyte enhancer factor 2C): implicated via orthology, IEA based on mef-2 (Cel)
- MEF2D (myocyte enhancer factor 2D): implicated via orthology, IEA based on mef-2 (Cel)
- MEIS2 (Meis homeobox 2): implicated, IAGP PMID:30291340
- NAA15 (N-alpha-acetyltransferase 15, NatA auxiliary subunit): implicated via orthology, IEA based on NAT1 (Sce)
- NAA16 (N-alpha-acetyltransferase 16, NatA auxiliary subunit): implicated via orthology, IEA based on NAT1 (Sce)
- NDST1 (N-deacetylase and N-sulfotransferase 1): implicated via orthology, IEA based on sfl (Dme)
- NDST2 (N-deacetylase and N-sulfotransferase 2): implicated via orthology, IEA based on sfl (Dme)
- NDST3 (N-deacetylase and N-sulfotransferase 3): implicated via orthology, IEA based on sfl (Dme)
- NDST4 (N-deacetylase and N-sulfotransferase 4): implicated via orthology, IEA based on sfl (Dme)
- NKAP (NFKB activating protein): implicated, IAGP PMID:31587868
- NONO (non-POU domain containing octamer binding): implicated, IAGP PMID:26571461; IAGP PMID:36653413
- OPHN1 (oligophrenin 1): implicated, IAGP PMID:12805098; IAGP PMID:21796728
- PAH (phenylalanine hydroxylase): implicated, IDA PMID:14654659
- PLP1 (proteolipid protein 1): implicated via orthology, IEA based on M6 (Dme)
- POGZ (pogo transposable element derived with ZNF domain): implicated via orthology, IEA based on row (Dme)
- POTEKP (POTE ankyrin domain family member K, pseudogene): implicated via orthology, IEA based on ACT1 (Sce)
- PRSS12 (serine protease 12): implicated, IAGP PMID:12459588
- PSMB1 (proteasome 20S subunit beta 1): implicated via orthology, IEA based on psmb1 (Dre)
- PUS7 (pseudouridine synthase 7): implicated via orthology, IEA based on PUS7 (Sce)
- RBFOX1 (RNA binding fox-1 homolog 1): implicated via orthology, IEA based on Rbfox1 (Dme)
- RBFOX2 (RNA binding fox-1 homolog 2): implicated via orthology, IEA based on Rbfox1 (Dme)
- RBFOX3 (RNA binding fox-1 homolog 3): implicated via orthology, IEA based on Rbfox1 (Dme)
- RBL1 (RB transcriptional corepressor like 1): implicated via orthology, IEA based on lin-35 (Cel)
- RBL2 (RB transcriptional corepressor like 2): implicated via orthology, IEA based on lin-35 (Cel)
- RPGRIP1L (RPGRIP1 like): implicated, IAGP PMID:17558409
- RPS6KA3 (ribosomal protein S6 kinase A3): implicated, IAGP PMID:10319851; IAGP PMID:8955270
- RTEL1 (regulator of telomere elongation helicase 1): implicated, IAGP PMID:23959892
- RYK (receptor like tyrosine kinase): implicated via orthology, IEA based on drl (Dme)
- SARS1 (seryl-tRNA synthetase 1): implicated, IAGP PMID:28236339
- SFN (stratifin): implicated via orthology, IEA based on 14-3-3ζ (Dme)
- SLC16A2 (solute carrier family 16 member 2): implicated, IAGP PMID:15980113
- SLC6A8 (solute carrier family 6 member 8): implicated, IAGP PMID:11898126
- SMAD4 (SMAD family member 4): implicated, IAGP PMID:22158539; IAGP
- SMC3 (structural maintenance of chromosomes 3): implicated, IAGP PMID:25655089
- TRAPPC9 (trafficking protein particle complex subunit 9): implicated via orthology, IEA based on Trappc9 (Mmu)
- TRMT10A (tRNA methyltransferase 10A): implicated via orthology, IEA based on TRM10 (Sce)
- TSC1 (TSC complex subunit 1): implicated, IAGP PMID:26408672
- UBE3A (ubiquitin protein ligase E3A): implicated via orthology, IEA based on Ube3a (Dme)
- UBR4 (ubiquitin protein ligase E3 component n-recognin 4): implicated via orthology, IEA based on poe (Dme)
- WDR62 (WD repeat domain 62): implicated, IAGP PMID:24479948
- YWHAB (tyrosine 3-monooxygenase/tryptophan 5-monooxygenase activation protein beta): implicated via orthology, IEA based on 14-3-3ζ (Dme)
- YWHAG (tyrosine 3-monooxygenase/tryptophan 5-monooxygenase activation protein gamma): implicated via orthology, IEA based on 14-3-3ζ (Dme)
- YWHAH (tyrosine 3-monooxygenase/tryptophan 5-monooxygenase activation protein eta): implicated via orthology, IEA based on 14-3-3ζ (Dme)
- YWHAQ (tyrosine 3-monooxygenase/tryptophan 5-monooxygenase activation protein theta): implicated via orthology, IEA based on 14-3-3ζ (Dme)
- YWHAZ (tyrosine 3-monooxygenase/tryptophan 5-monooxygenase activation protein zeta): implicated via orthology, IEA based on 14-3-3ζ (Dme)
- YY1AP1 (YY1 associated protein 1): implicated via orthology, IEA based on gon4la (Dre)
- ZC3H14 (zinc finger CCCH-type containing 14): implicated via orthology, IEA based on Nab2 (Dme)
- ZNF280D (zinc finger protein 280D): implicated via orthology, IEA based on row (Dme)

Associated genes: implicated, IAGP (95):
NFIB, QRICH1, AFG2A, BCL11B, SOX6, ELOVL4, RSPRY1, SPEN, IARS1, FGFR1, KCNJ6, CCNK, DDX6, PPM1D, TAOK1, SCAPER, DEAF1, ZNF148, KCNH1, KAT8, CDC42, OTUD6B, CNOT2, MED25, RALA,
MCM3AP, HNRNPK, RIC1, PHIP, ACTL6B, RNF125, PAK1, COG6, MTOR, LGI3, TCP1, CSNK2A1, TAF6, PDZD8, SLC45A1, LRRC8C, FBXL3, NSD2, PIGF, ABCA2, BRPF1, DOCK3, CSNK2B, EED, KIDINS220,
SVBP, KMT2A, TMEM94, ZBTB20, KCNK4, ZNF407, ZIC1, H1-4, GRIN2A, TFE3, AIFM1, SRPX2, CDK8, RBBP8, BCL11A, CNOT3, DCPS, NUDT2, UBR7, NEMF, PRMT7, NR4A2, FGFR2, ERI1, RORA,
SPTBN1, LARP7, IRX5, PSMC3, SETD2, THOC6, SATB1, PRDM13, KDM3B, SLC35A3, SOBP, SIAH1, ATIC, CCDC174, RNU4ATAC, ASXL1, FIBP, SETD1B, SLC2A1, JARID2

Shown not to apply (1):
- CC2D2A : not implicated, IAGP PMID:22023432

Disease: intellectual disability
A specific developmental disorder that involves significant limitations both in mental functioning and in adaptive behavior such as communicating, taking care of him or herself, and social skills.
Identifier: DOID:1059
Synonyms: idiocy; intellectual deficiency; INTELLECTUAL DEVELOPMENTAL DISORDER; Intellectual Development Disorder; intellectual development disorders; Intellectual Disabilities
Parent terms: is a specific developmental disorder; is a Neurobehavioral Manifestations; is a Neurodevelopmental Disorders
Child terms with annotated genes: muscular dystrophy-dystroglycanopathy type B1 (8); Birk-Barel syndrome (1); AGAT deficiency (1); deafness-dystonia-optic neuronopathy syndrome (3); Kahrizi syndrome (1); temtamy preaxial brachydactyly syndrome (1); syndromic intellectual disability (132); non-syndromic intellectual disability (39); spastic ataxia (11); cerebellar ataxia, impaired intellectual development, and dysequilibrium syndrome (14); nonprogressive cerebellar ataxia with mental retardation (1); Baraitser-Winter syndrome (9); Warburg micro syndrome (4); Van Maldergem syndrome (2); MASA syndrome (7); Simpson-Golabi-Behmel syndrome type 1 (1); Ohdo syndrome (2); autosomal dominant intellectual developmental disorder (154); autosomal recessive intellectual developmental disorder (119); hypoparathyroidism-retardation-dysmorphism syndrome (2); microcephaly with or without chorioretinopathy, lymphedema, or mental retardation (1); chromosome 15q11.2 deletion syndrome (3); chromosome 15q13.3 microdeletion syndrome (5); chromosome 15q24 deletion syndrome (1); chromosome 3q29 microdeletion syndrome (14); SATB2-associated syndrome (2); Feingold syndrome (1); EAST syndrome (7); Mowat-Wilson syndrome (1); Pitt-Hopkins syndrome (5); Ritscher-Schinzel syndrome 2 (1); dicarboxylic aminoaciduria (1); cerebral cavernous malformation 2 (1); cerebral cavernous malformation 3 (1); Brunner syndrome (1); cleft lip-palate-ectodermal dysplasia syndrome (1); developmental and epileptic encephalopathy 9 (1); hypotonia-cystinuria syndrome (1); ZTTK syndrome (1); congenital disorder of deglycosylation 2 (1); CASGID syndrome (1); proximal renal tubular acidosis-ocular anomaly syndrome (1); Seckel syndrome 4 (1); autosomal recessive cutis laxa type III (2); brachycephaly, trichomegaly, and developmental delay (1); Yoon-Bellen neurodevelopmental syndrome (2); Parkinson's disease 25 (1); Schinzel-Giedion syndrome (1); chromosome 16p11.2 deletion syndrome, 593-kb (35); intellectual disability and myopathy syndrome (1); Guillouet-Gordon syndrome (1); autosomal recessive spinocerebellar ataxia 12 (1); multiple congenital anomalies-hypotonia-seizures syndrome 3 (1); Marinesco-Sjogren syndrome (1); mandibulofacial dysostosis, Guion-Almeida type (1); congenital muscular dystrophy with cataracts and intellectual disability (1); megalencephalic leukoencephalopathy with subcortical cysts 2B (1); spondyloepimetaphyseal dysplasia, Genevieve-type (1); Kleefstra syndrome (4); alopecia-mental retardation syndrome (2)
